TUT7 (terminal uridylyl transferase 7)
Homo sapiens, TransmiR v3, literature

Regulated microRNAs, direction not stated (1):
- hsa-let-7: PMID 22898984
